Influenza PB1 messenger RNA (Influ PB1 mRNA)
Therapeutic Target Database, literature-reported target

Gene: Influ PB1 mRNA
Synonyms: RNA-directed RNA polymerase subunit P1 (mRNA); RNA-directed RNA polymerase catalytic subunit (mRNA); Polymerase basic protein 1 (mRNA)
Class: mRNA target
EC number: EC 2.7.7.48
Function: The transcription of viral mRNAs occurs by a unique mechanism called cap-snatching. 5' methylated caps of cellular mRNAs are cleaved after 10-13 nucleotides by PA. In turn, these short capped RNAs are used as primers by PB1 for transcription of viral mRNAs. During virus replication, PB1 initiates RNA synthesis and copy vRNA into complementary RNA (cRNA) which in turn serves as a template for the production of more vRNAs. RNA-dependent RNA polymerase which is responsible for replication and transcription of virus RNA segments.

Drugs by highest clinical status
Investigative: ISIS 3304
